Gene list: GOCC_PHOSPHOLIPID_TRANSLOCATING_ATPASE_COMPLEX
Species: Homo sapiens
Database: MSigDB 2026.2.Hs, GO cellular component
Description: phospholipid-translocating ATPase complex
Exact source: GO:1990531

Members (14):
- ATP10A (ATPase phospholipid transporting 10A (putative))
- ATP10B (ATPase phospholipid transporting 10B (putative))
- ATP10D (ATPase phospholipid transporting 10D (putative))
- ATP11A (ATPase phospholipid transporting 11A)
- ATP11B (ATPase phospholipid transporting 11B (putative))
- ATP11C (ATPase phospholipid transporting 11C (ATP11C blood group))
- ATP8A1 (ATPase phospholipid transporting 8A1)
- ATP8A2 (ATPase phospholipid transporting 8A2)
- ATP8B1 (ATPase phospholipid transporting 8B1)
- ATP8B2 (ATPase phospholipid transporting 8B2)
- ATP8B3 (ATPase phospholipid transporting 8B3)
- ATP8B4 (ATPase phospholipid transporting 8B4 (putative))
- CDC50A (cell division cycle 50 P4-ATPase accessory subunit A)
- CDC50B (cell division cycle 50 P4-ATPase accessory subunit B)
